Organism: Homo sapiens
Source: Gene Ontology annotations
Aspect: cellular component
Evidence codes: IDA direct assay

Genes annotated directly (1):
- LPA (lipoprotein(a)): part of, IDA PMID:2531657

Further genes annotated to more specific terms (23):
APOA1 APOA2 APOA4 APOA5 APOB APOC1 APOC2 APOC3 APOC4 APOE APOH APOL1 APOM APP CETP CLU HPR LCAT PCYOX1 PLA2G7 PLTP PON1 SELENOS

GO term: plasma lipoprotein particle
A spherical particle with a hydrophobic core of triglycerides and/or cholesterol esters, surrounded by an amphipathic monolayer of phospholipids, cholesterol and apolipoproteins. Plasma lipoprotein particles transport lipids, which are non-covalently associated with the particles, in the blood or lymph.
Identifier: GO:0034358
Parent terms: is a extracellular protein-containing complex; is a lipoprotein particle
Child terms with annotated genes: low-density lipoprotein particle (9); high-density lipoprotein particle (20); triglyceride-rich plasma lipoprotein particle (16); chylomicron (10)
